Disease: Supravalvular aortic stenosis
Species: Homo sapiens
Database: Orphanet rare diseases and associated genes
Description: A rare aortic malformation characterized by the narrowing of the aorta lumen (close to its origin) associated or not with stenosis of other arteries (branch pulmonary arteries, coronary arteries). This narrowing of the aorta or pulmonary branches may impede blood flow, resulting in heart murmur and ventricular hypertrophy (left ventricle in case of aorta involvement, right ventricle in case of pulmonary artery involvement).
Identifier: ORPHA:3193
Parent terms: is a Aortic malformation; is a Genetic cardiac anomaly

Associated genes (1):
- ELN (elastin): disease-causing germline mutation(s) (loss of function), PMID:10942104 PMID:19844261
